male germ cell nucleus
Danio rerio, Gene Ontology annotations

The nucleus of a male germ cell, a reproductive cell in males.

Identifier: GO:0001673
Synonyms: male germ-cell nucleus
Parent terms: is a germ cell nucleus
Aspect: cellular component
Evidence codes: IBA biological aspect of ancestor

Genes annotated directly (1):
- sycp1 (synaptonemal complex protein 1): is active in, IBA
